vascular associated smooth muscle cell differentiation (GO:0035886)
Homo sapiens, miEAA, GO Annotations mature

microRNAs (1):
- hsa-miR-145-5p
